collagen V binding
Macaca mulatta, Gene Ontology annotations

Binding to a type V collagen trimer.

Identifier: GO:0070052
Parent terms: is a collagen binding
Aspect: molecular function
Evidence codes: IBA biological aspect of ancestor; IEA electronic annotation

Genes annotated directly (2):
- ECM2 (extracellular matrix protein 2): enables, IBA
- THBS1 (thrombospondin 1): enables, IEA
